otopalatodigital syndrome spectrum disorder
Homo sapiens, DISEASES (Jensen lab), knowledge channel; confidence from 1 to 5

A bone development disease characterized by typical facial anomalies and a generalized bone dysplasia with osteodysplastic changes with skeletal dysplasia developing as varying combinations and degrees of undertubulation of the long bones, cortical irregularity and campomelia. Most but not all subtypes are associated with mutations in FLNA on chromosome Xq28.

Identifier: DOID:0111782
Synonyms: fronto-otopalatodigital osteodysplasia; OPD spectrum disorder; OPSD; otopalatodigital spectrum disorder; OTOPALATODIGITAL SYNDROME
Parent terms: is a osteochondrodysplasia; is a Congenital Hand Deformities; is a Craniofacial Abnormalities
Child terms with annotated genes: otopalatodigital syndrome type 1 (1); otopalatodigital syndrome type 2 (1); frontometaphyseal dysplasia (3); Melnick-Needles syndrome (1)

Genes annotated directly (3):
- FLNA (filamin A): confidence 5, MedlinePlus
- MAP3K7 (mitogen-activated protein kinase kinase kinase 7): confidence 5, MedlinePlus
- TAB2 (TGF-beta activated kinase 1 (MAP3K7) binding protein 2): confidence 5, MedlinePlus
